DLX1 (distal-less homeobox 1) (part 2 of 2)
Homo sapiens, GTRD 20.06

Method: at least one ChIP-seq meta-cluster of the factor in the promoter, -1000 to +100 bp from the transcription start site

Bound genes, continued:
KRR1 KRT10 KRT10-AS1 KRT18 KRT19 KRTCAP2 KYAT3 L3HYPDH L3MBTL2 LAMB1 LAMB3 LAMP1 LAMTOR1 LAMTOR5 LAMTOR5-AS1 LANCL1 LARP7 LARS1 LARS2 LAS1L LCA5 LCA5L LCLAT1 LCMT1 LCMT1-AS1
LCMT2 LDLR LEKR1 LENG8 LENG8-AS1 LEO1 LETMD1 LGALS3BP LIAS LIAT1 LIG3 LIG4 LIMA1 LIMS1 LIN54 LIN7C LINC-PINT LINC00240 LINC00471 LINC00543 LINC00857 LINC00941 LINC01003 LINC01012 LINC01089
LINC01126 LINC01133 LINC01275 LINC01315 LINC01504 LINC01569 LINC01572 LINC01730 LINC01843 LINC01844 LINC01970 LINC02253 LINC02321 LINC02569 LINC02756 LINC02851 LINC02864 LINC02889 LINC02901 LINC03009 LINC03011 LINC03064 LIPG LIPT1 LIX1L
LIX1L-AS1 LLPH LLPH-DT LMAN2 LMBR1 LMF2 LMNA LMNB1 LMNB1-DT LMNB2 LMO4 LMTK2 LNPK LOC100287808 LOC100421622 LOC100652758 LOC101926907 LOC101927572 LOC101928053 LOC101928295 LOC101929566 LOC105274304 LOC105370103 LOC105370777 LOC105370921
LOC105371062 LOC105371083 LOC105371430 LOC105372295 LOC105373888 LOC105377329 LOC124900192 LOC124900193 LOC124900204 LOC124900291 LOC124900430 LOC124900562 LOC124900637 LOC124901405 LOC124902108 LOC124902280 LOC124903629 LOC124904154 LOC124904695 LOC124907725 LOC127814295 LOC389602 LOC646012 LONP1 LPP
LRCH4 LRIG2 LRIG2-DT LRP10 LRP2BP LRP3 LRPAP1 LRPPRC LRRC1 LRRC23 LRRC28 LRRC40 LRRC41 LRRC46 LRRC51 LRRC57 LRRC61 LRRC8D LRRCC1 LRSAM1 LSG1 LSM10 LSM12 LSM14B LSM5
LSM8 LTBP1 LTV1 LUC7L2 LUC7L3 LURAP1L LUZP1 LYPD5 LYPLA1 LYRM2 LYRM7 LYSMD1 LYSMD2 LYSMD4 LZIC LZTFL1 LZTR1 M6PR MACC1 MAD2L1 MAD2L1BP MADD MAF1 MAGOH MAGOH-DT
MAGT1 MAIP1 MALAT1 MALRD1 MALSU1 MALT1 MAN1B1 MAN1B1-DT MAN2A2 MANBAL MANF MAP2K5 MAP2K7 MAP3K10 MAP3K14 MAP3K2 MAP3K2-DT MAP3K3 MAP3K7 MAP3K9 MAP3K9-DT MAP4 MAP4K2 MAP4K3 MAPDA
MAPK1IP1L MAPK6 MAPK6-DT MAPK7 MAPK8IP3 MAPKAP1 MAPKAPK5 MAPKAPK5-AS1 MARCHF7 MARF1 MARS1 MARS2 MAT2A MAT2B MATCAP2 MATN1-AS1 MAU2 MAZ MBD5 MBD6 MBIP MBNL2 MBOAT1 MBTD1 MBTPS2
MCCC2 MCL1 MCM4 MCM8 MCM8-AS1 MCM9 MCMBP MCRS1 MDC1 MDM2 MDN1 MEAF6 MED1 MED11 MED12 MED13 MED18 MED21 MED22 MED24 MED28 MED28-DT MED29 MED7 MEGF6
MEIS1 MEN1 MEPCE MESD METAP1 Metazoa_SRP METTL13 METTL17 METTL18 METTL21A METTL2A METTL2B METTL8 METTL9 MEX3A MEX3C MFAP1 MFF MFF-DT MFN1 MFSD11 MGAM2 MGAT1 MGAT2 MGST3
MIA3 MIB2 MICA MICB MICU2 MIGA2 MIMS1 MINCR MINDY2 MINDY2-DT MINDY3 MIR1289-1 MIR191 MIR194-1 MIR194-2HG MIR3143 MIR3153 MIR3178 MIR3199-2 MIR320A MIR3913-1 MIR3928 MIR4258 MIR4453HG MIR4466
MIR4482 MIR4512 MIR4519 MIR4522 MIR4638 MIR4727 MIR4754 MIR4999 MIR5087 MIR5091 MIR5188 MIR5588 MIR5687 MIR5696 MIR6077 MIR615 MIR6508 MIR762HG MIR8059 MIR933 MIS12 MIS18BP1 MITD1 MIX23 MKRN2
MKS1 MLEC MLH1 MLH3 MLKL MLLT10 MLLT3 MLST8 MMP11 MNAT1 MNX1 MOB1A MOCS2 MOCS2-DT MOCS3 MOGS MORC2 MORC3 MORF4L1 MORF4L2 MORN5 MOSPD2 MOSPD3 MOV10 MPC1
MPDU1 MPDU1-AS1 MPI MPLKIP MPPE1 MPV17 MPZL1 MRFAP1 MRFAP1L1 MRM2 MRM3 MRNIP MROH7 MROH7-TTC4 MRPL1 MRPL10 MRPL11 MRPL15 MRPL16 MRPL17 MRPL18 MRPL2 MRPL21 MRPL22 MRPL27
MRPL28 MRPL3 MRPL30 MRPL32 MRPL33 MRPL34 MRPL35 MRPL37 MRPL39 MRPL4 MRPL42 MRPL43 MRPL47 MRPL49 MRPL9 MRPS10 MRPS16 MRPS18B MRPS21 MRPS25 MRPS27 MRPS31 MRPS33 MRPS35 MRPS6
MRPS9 MRS2 MRTFA MRTO4 MSANTD4 MSH2 MSH3 MSL1 MSTO1 MSX2 MT1A MT1E MT1G MT1X MT2A MTARC2 MTCH2 MTERF2 MTF1 MTF2 MTFR2 MTHFD2 MTHFSD MTLN MTMR11
MTMR12 MTMR9 MTO1 MTX2 MUC13 MVB12A MVK MXD1 MXD3 MYCBP MYD88 MYEOV MYL12B MYL6 MYL6B MYL6B-AS1 MYO1E MYO5B MYO5C MYO9A MYO9B MYOM2 MYORG MYPOP MYSM1
MZF1 N4BP1 N4BP2L2 NAA15 NAA35 NAA50 NAA50P2 NAA80 NAALADL2 NABP2 NACA4P NADK2 NAGA NAGK NAGLU NAGPA NAIF1 NAMPT NAMPT-AS1 NANP NAP1L4 NAPG NARS1 NASP NAT1
NAV2 NBPF25P NBPF3 NBR2 NCAPD2 NCAPD3 NCAPG NCAPH2 NCBP1 NCBP2 NCBP2AS2 NCKAP5L NCLN NCOA4 NCOA7 NCOR1 NDC1 NDE1 NDEL1 NDOR1 NDRG1 NDUFA11 NDUFA12 NDUFA13 NDUFA2
NDUFA3 NDUFA6 NDUFA6-DT NDUFA7 NDUFA8 NDUFA9 NDUFAF2 NDUFAF3 NDUFAF4 NDUFAF5 NDUFAF6 NDUFAF7 NDUFAF8 NDUFB2 NDUFB3 NDUFB5 NDUFB6 NDUFC1 NDUFS1 NDUFS2 NDUFS4 NDUFS5 NDUFV2 NDUFV3 NEAT1
NECAP1 NEDD4 NEDD4L NEDD9 NEIL2 NEK1 NEK4 NELFA NELFB NELFCD NEMF NEMP2 NEMP2-DT NEU1 NEURL2 NEURL4 NFATC2IP NFATC3 NFE2L1 NFE2L1-DT NFE2L2 NFIB NFIC NFKBIZ NFX1
NFXL1 NFYA NGDN NHEJ1 NICN1 NIF3L1 NIFK NIP7 NIPA2 NIPSNAP1 NKIRAS1 NKRF NKTR NLGN1 NLGN2 NMD3 NME1 NME1-NME2 NME2 NMNAT1 NMRAL1 NMT1 NOA1 NOB1 NOC3L
NOL11 NOL8 NOP10 NOP53 NOP56 NOP58 NOPCHAP1 NORAD NOSIP NPAT NPC2 NPM1 NPM3 NPRL2 NPRL3 NPTN NQO1 NQO1-DT NR1H3 NR1I2 NR2C1 NR2F2 NR5A2 NR6A1 NRAS
NRBF2 NRL NRP1 NSD2 NSD3 NSDHL NSMCE1 NSMCE1-DT NSMCE3 NSUN6 NT5C3A NT5C3B NTAQ1 NTMT1 NTPCR NUAK2 NUBPL NUCLEOLIN NUDCD1 NUDT1 NUDT21 NUDT4 NUDT5 NUDT7 NUF2
NUFIP2 NUMA1 NUP133 NUP153 NUP188 NUP205 NUP214 NUP85 NUP98 NUSAP1 NUTM1 NXF1 OARD1 OAS1 OAZ1 OAZ3 OCIAD1 ODAD1 ODAD3 OGDH OGFOD1 OGT OIP5 OLMALINC OOEP
OR5M1 ORC3 ORC4 OS9 OSBPL3 OSCAR OSCP1 OSER1 OSER1-DT OSGEP OSTM1 OTUD6B OTUD6B-AS1 OTX1 OXA1L OXA1L-DT OXCT1 OXR1 P3H1 PAAF1 PABIR3 PABPC1 PABPC4 PACSIN2 PAF1
PAIP2 PAIP2B PAK1IP1 PAM16 PAN2 PAN3 PANK1 PANK3 PANX1 PAOX PAPOLG PAPSS1 PARK7 PARN PARP10 PARP16 PARP2 PARP3 PATL1 PATL1-DT PATL2 PAXBP1-AS1 PAXIP1 PBRM1 PCAT7
PCBD2 PCBP1-AS1 PCBP2 PCBP4 PCCB PCDH12 PCF11 PCGF2 PCIF1 PCLAF PCM1 PCNA PCNP PCNT PCSK9 PCYOX1 PCYT1A PDAP1 PDCD10 PDCD11 PDCD2L PDCD6 PDCD6IP PDCD7 PDCL3
PDHA1 PDHX PDIA4 PDK1 PDS5B PDSS2 PELP1 PELP1-DT PEX10 PEX11G PEX12 PEX13 PEX14 PEX16 PFAS PFDN1 PFDN5 PFKFB4 PFKM PFN2 PGAM5 PGAP2 PGAP3 PGAP4 PGBD2
PGD PGLS PGLS-DT PGM2 PGP PHAF1 PHB2 PHC3 PHF1 PHF12 PHF14 PHF19 PHGDH PHIP PHOSPHO2 PHPT1 PHRF1 PHYH PI4KB PIAS1 PICK1 PIERCE2 PIGB PIGBOS1 PIGC
PIGK PIGL PIGN PIGT PIGU PIH1D1 PIK3C2B PIK3R4 PIKFYVE PIM2 PINX1 PIP4P1 PIPOX PISD PITPNB PKIB PKP2 PLA2G4E-AS1 PLA2G6 PLAG1 PLBD1 PLCXD1 PLEK2 PLEKHA6 PLEKHA8P1
PLEKHF2 PLEKHJ1 PLK1 PLK2 PLK3 PLK4 PLPBP PLPP3 PLRG1 PLS1 PMAIP1 PMF1 PMF1-BGLAP PMP22 PMPCA PMPCB PMS2 PMS2CL PMS2P4 PNISR PNKD PNLIPRP1 PNP PNPLA4 PNPT1
PNRC1 PNRC1-DT POC1A POC1B-GALNT4 POC5 POLA2 POLDIP3 POLG POLG2 POLM POLQ POLR1B POLR1C POLR1E POLR1F POLR1G POLR1H POLR1HASP POLR2B POLR2H POLR2I POLR2K POLR2M POLR3B POLR3D
POLR3GL POM121 POMP POP4 POP5 POR POT1 POU2F1 POU6F1 PPA1 PPA2 PPAN PPAN-P2RY11 PPARA PPARD PPARG PPHLN1 PPIA PPIB PPID PPIE PPIL2 PPIL3 PPIP5K2 PPM1D
PPM1G PPM1K PPM1K-DT PPM1L PPM1N PPP1CA PPP1CB PPP1CC PPP1R10 PPP1R11 PPP1R12A PPP1R12C PPP1R13L PPP1R15A PPP1R18 PPP1R21 PPP1R36 PPP1R3D PPP1R3E PPP1R8 PPP1R9B PPP2CA PPP2R1B PPP2R2A PPP2R2D
PPP2R3C PPP2R5A PPP2R5D PPP2R5E PPP3R1 PPP4R3B PPP4R3B-DT PPP5C PPP6R1 PPWD1 PRADC1 PRC1 PRCP PRDM10 PRDX1 PRDX2 PRELID3A PREPL PRIM1 PRIM2 PRKAB2 PRKAG1 PRKCSH PRKDC PRLR
PRMT1 PRMT2 PRMT5 PRMT5-DT PRMT9 PROCR PRORP PRP4K PRPF19 PRPF38B PRPF39 PRPF39-DT PRPF4 PRPF40A PRPF40B PRPF6 PRPF8 PRPSAP2 PRR13 PRRC2A PRRG2 PRRT3-AS1 PRSS16 PSAP PSMA1
PSMA2 PSMA3 PSMA4 PSMA5 PSMA6 PSMB2 PSMB3 PSMB6 PSMB7 PSMB8 PSMB9 PSMC2 PSMC3IP PSMC4 PSMC5 PSMC6 PSMD12 PSMD13 PSMD14 PSMD14-DT PSMD2 PSMD3 PSMD5 PSMD7 PSMF1
PSMG4 PSPC1 PSPH PTBP1 PTCD1 PTCH1 PTDSS2 PTGES3 PTK2 PTK2B PTMA PTP4A2 PTPA PTPN1 PTPN12 PTPN18 PTPN21 PTPN4 PTPRA PTPRO PTRH2 PTS PUM3 PURA PURPL
PUS1 PUS3 PUS7L PWP1 PXN-AS1 PXT1 PXYLP1 PYM1 PYROXD1 PYROXD2 PYURF QKI QPCTL QTGAL R3HDM2 R3HDM2-DT RAB10 RAB11A RAB11B RAB11FIP3 RAB14 RAB1A RAB23 RAB27A RAB2B
RAB30 RAB30-DT RAB3GAP1 RAB3GAP2 RAB5IF RAB7A RAB8A RABGAP1 RABGAP1L RABGAP1L-DT RABGEF1 RABGGTB RACGAP1 RACK1 RAD50 RAD51 RAD51-AS1 RAD51AP2 RAD51C RAD52 RAD54B RAD54L RAE1 RAET1K RAF1
RALGAPB RALY RANBP10 RANBP2 RANBP6 RANGAP1 RARS1 RARS2 RASAL2 RASAL2-AS1 RASSF6 RB1CC1 RBAK RBAK-RBAKDN RBBP4 RBBP8 RBM12 RBM14 RBM14-RBM4 RBM15 RBM15-AS1 RBM22 RBM26 RBM3 RBM33
RBM33-DT RBM34 RBM39 RBM41 RBM47 RBM7 RBM8A RBMX2 RBMXL1 RCC1 RCC2 RCCD1 RCOR3 RDH10 RDM1 RECQL RELCH REPIN1 RETREG3 RETSAT REV3L REXO1 REXO5 RFC5 RFFL
RFWD3 RFX1 RGMB RGMB-AS1 RGS3 RGS5 RHBDD1 RHBDD2 RHEB RHOB RHOBTB3 RHOF RIMOC1 RIOK1 RIOK3 RIOX1 RLIG1 RMC1 RMDN3 RMI2 RMND1 RN7SKP134 RN7SKP192 RN7SKP97 RN7SL1
RN7SL181P RN7SL2 RN7SL346P RN7SL521P RN7SL525P RNASEH2A RNASEH2C RNASEK RNASEK-C17orf49 RND1 RND3 RNF103 RNF113A RNF126 RNF135 RNF139 RNF139-DT RNF145 RNF149 RNF168 RNF185 RNF186-AS1 RNF187 RNF213-AS1 RNF216
RNF216P1 RNF25 RNF26 RNF34 RNF38 RNF40 RNF41 RNF43 RNF7 RNF8 RNFT1 RNFT1-DT RNFT2 RNGTT RNMT RNPC3-DT RNPS1 RNU11 RNU12 RNU2-17P RNU4-2 RNU4ATAC RNU5A-1 RNU5A-8P RNU5D-1
RNU5E-4P RNU5E-6P RNU5F-1 RNU6-107P RNU6-2 RNU6-952P RNU7-1 RNVU1-14 RNVU1-15 RNVU1-19 RNVU1-21 RNVU1-22 RNVU1-27 RNVU1-28 RNVU1-3 RNVU1-34 RNVU1-4 RNVU1-7 RNY3 RPA2 RPAP1 RPAP2 RPAP3 RPF1 RPF2
RPIA RPL10 RPL10A RPL11 RPL12 RPL13A RPL15 RPL17 RPL19 RPL21 RPL23A RPL23AP79 RPL24 RPL27 RPL27A RPL29 RPL3 RPL30 RPL31 RPL34 RPL34-DT RPL35A RPL36 RPL36AL RPL37
RPL37A RPL37A-DT RPL39 RPL39L RPL4 RPL41 RPL5 RPL6 RPL7 RPL7A RPL7L1 RPL7L1P8 RPL7P30 RPL9 RPLP0 RPLP1 RPLP2 RPN2 RPP14 RPP30 RPP38 RPP40 RPPH1 RPRD2 RPS12
RPS13 RPS15 RPS15A RPS16 RPS18 RPS19BP1 RPS2 RPS20 RPS21 RPS21-DT RPS23 RPS24 RPS25 RPS27L RPS28 RPS29 RPS3 RPS4X RPS4Y1 RPS5 RPS6 RPS6KA5 RPS6KB1 RPS6KC1 RPS7
RPS9 RPSA RPTOR RRAS RRBP1 RRM2 RRM2B RRN3 RRP1 RRP12 RRP15 RRP36 RRP9 RRS1 RRS1-DT RSBN1L RSL1D1 RSRC2 RSRP1 RTCA RTCB RTEL1 RTEL1-TNFRSF6B RTKN RTKN2
RTL10 RTN2 RTRAF RUFY1 RUVBL2 RWDD1 RXRB RYK S100A11 S100A14 S100A6 SAAL1 SACK1G SAFB SAFB2 SAMD4B SAMD5 SAMHD1 SAMM50 SAMTOR SAP30 SAP30-DT SAP30L SAP30L-AS1 SAR1B
SART1 SASH1 SAT1 SAT1-DT SAV1 SBDS SBDSP1 SBF2 SBNO1 SBNO1-AS1 SC5D SCAMP2 SCAMP5 SCARNA13 SCOC SCP2 SCYL2 SDCBP2-AS1 SDE2 SDF2 SDHA SDHAF3 SDHAF4 SDR16C5 SEC11A
SEC14L1 SEC14L2 SEC16A SEC22C SEC23IP SEC24A SEC24C SEC24D SEC61G SEC61G-DT SEC63 SECISBP2 SEL1L SELENOF SELENOI SELENOT SEM1 SEMA3C SEMA3G SEMA4B SEMA4C SEMA4F SENP1 SENP5 SENP8
SEPSECS SEPTIN2 SEPTIN7 SEPTIN7-DT SEPTIN7P9 SERAC1 SERF2 SERINC1 SERINC3 SERINC5 SERP1 SERPINI1 SERTAD1 SETD3 SETD4 SETD5 SETD6 SETD9 SETX SF3A2 SF3B1 SF3B2 SF3B4 SF3B6 SFI1
SFN SFR1 SFT2D1 SFT2D3 SFXN4 SGF29 SGK2 SGO2 SGSM2 SGTA SH2D3A SH3BGR SH3BGRL2 SH3RF2 SHARPIN SHC1 SHC4 SHF SHH SHISA5 SHKBP1 SHLD3 SHMT1 SIKE1 SIL1
SINHCAF SIPA1L3 SIRT3 SIRT6 SIVA1 SIX4 SKA1 SKAP2 SKOR1-AS1 SKP1 SLAIN2 SLBP SLC10A3 SLC11A2 SLC12A6 SLC15A4 SLC16A1 SLC16A13 SLC16A5 SLC17A5 SLC1A3 SLC23A1 SLC24A1 SLC25A1 SLC25A12
SLC25A16 SLC25A17 SLC25A23 SLC25A25 SLC25A3 SLC25A33 SLC25A46 SLC25A51 SLC25A6 SLC28A2-AS1 SLC2A11 SLC30A5 SLC30A6 SLC30A6-DT SLC33A1 SLC33A2 SLC35A2 SLC35A3 SLC35E1 SLC38A1 SLC38A11 SLC38A2 SLC38A7 SLC38A9 SLC39A10
SLC39A13 SLC39A4 SLC39A7 SLC3A2 SLC41A1 SLC41A3 SLC48A1 SLC4A7 SLC50A1 SLC5A2 SLC5A3 SLC5A4-AS1 SLC60A2 SLC60A2-DT SLC66A3 SLC68A1 SLC71A3P SLC7A11 SLC7A6 SLC9A1 SLCO2B1 SLCO4A1 SLCO5A1 SLCO5A1-AS1 SLFN12
SLPI SLTM SLU7 SLX4 SMAD5 SMAD6 SMAGP SMAP1 SMARCA4 SMARCAD1 SMARCAD1-DT SMARCC2 SMARCD1 SMC3 SMC4 SMCO4 SMG1 SMG5 SMG9 SMIM12 SMIM13 SMIM14 SMIM14-DT SMIM15 SMIM2-AS1
SMIM20 SMIM26 SMIM29 SMIM30 SMIM31 SMIM7 SMPDL3B SMTN SMU1 SMUG1 SNAI1 SNAP25-AS1 SNAPC1 SNAPC5 SNF8 SNHG1 SNHG10 SNHG11 SNHG15 SNHG16 SNHG17 SNHG19 SNHG21 SNHG25 SNHG29
SNHG3 SNHG31 SNHG32 SNHG5 SNHG8 SNORA20 SNORA24 SNORA24B SNORA50C SNORA52 SNORA57 SNORA72 SNORA73A SNORA78 SNORA9 SNORD101 SNORD104 SNORD118 SNORD12C SNORD13 SNORD15A SNORD15B SNORD1C SNORD25 SNORD26
SNORD27 SNORD35B SNORD3D SNORD42B SNORD43 SNORD45C SNORD48 SNORD49A SNORD50B SNORD54 SNORD59A SNORD60 SNORD84 SNORD95 SNRNP70 SNRPA SNRPB SNRPC SNRPD2 SNRPD3 SNRPG SNU13 SNUPN SNX1 SNX12
SNX3 SNX30 SNX30-DT SOCS1 SOCS7 SOD1 SOD2 SORD SOS1 SOX9 SOX9-AS1 SP1 SP110 SP2 SP4 SP5 SPAG7 SPAST SPATA1 SPATA17 SPATA6 SPATA7 SPATS2 SPATS2L SPCS2
SPDL1 SPEN SPG11 SPG21 SPHK1 SPICE1 SPIDR SPNS1 SPOPL SPRED2 SPRING1 SPRTN SPRY1 SPRY4 SPRYD3 SPTBN1 SPTLC1 SPTLC3 SRBD1 SRCAP SRCAP-AS1 SREBF2 SRF SRI SRP14
SRP14-DT SRP54 SRP68 SRPRB SRRM1 SRSF10 SRSF11 SRSF2 SRSF3 SRSF4 SRSF5 SRSF7 SS18L2 SSB SSBP1 SSH3 SSR1 SSR2 SSR4 SSR4P1 SSRP1 SSU72 SSX2IP ST20 ST20-MTHFS
ST7L STAG3L4 STAG3L5P STAM STAM-DT STARD13 STARD3NL STARD4 STARD5 STAT1 STC2 STEAP2 STEEP1 STIM2 STIM2-AS1 STIP1 STK11IP STK25 STK32C STK36 STK38L STK4 STK4-DT STK40 STMN3
STN1 STOML2 STPG4 STRADA STRIP1 STRIP2 STRN3 STT3A STT3A-AS1 STX10 STX12 STX19 STXBP5-AS1 SUB1 SUCO SUGCT SUGP1 SUGP2 SUGT1 SUGT1-DT SULT6B1 SUMF2 SUMO1 SUMO2 SUN1
SUN2 SUPT3H SUPT4H1 SUPT5H SUPT6H SUPV3L1 SUZ12 SWAP70 SWI5 SWT1 SYAP1 SYCE3 SYNCRIP SYNJ1 SYNJ2BP SYNJ2BP-COX16 SYP SYS1 SYS1-DBNDD2 SZRD1 TAB1 TACC2 TADA1 TAF10 TAF12
TAF13 TAF15 TAF1B TAF1D TAF2 TAF3 TAF5 TAGLN2 TAMM41 TAOK1 TAOK2 TAP1 TAPBPL TARDBP TARS2 TASOR2 TAT-AS1 TATDN2 TAX1BP3 TBC1D15 TBC1D22A TBC1D5 TBCB TBCC TBCCD1
TBL1XR1 TBL3 TBP TCAF1 TCAIM TCEA1 TCEAL9 TCEANC2 TCF12 TCF25 TCF3 TCF7L2 TCP1 TCTN3 TEAD4 TECPR2 TECR Telomerase-vert TENT2 TENT5A TEPSIN TERC TEX14 TEX2 TEX30
TEX9 TFAP2A TFB1M TFB2M TFE3 TFG TFIP11 TFIP11-DT TFRC TGDS TGFBR3L THADA THAP11 THAP12 THBS3-AS1 THG1L THNSL1 THOC5 THOP1 THTPA THUMPD1 THUMPD3 THUMPD3-AS1 THYN1 TIA1
TIAL1 TIMCC TIMM44 TIPIN TK1 TK2 TLCD1 TLCD2 TLE1 TLE3 TLE4 TLNRD1 TM2D2 TM4SF4 TM7SF2 TM7SF3 TMA16 TMA7 TMBIM4 TMBIM6 TMC1 TMC4 TMCC1 TMCO4 TMED10
TMED2 TMED4 TMED5 TMED7 TMED7-TICAM2 TMEM102 TMEM106A TMEM106C TMEM107 TMEM116 TMEM120B TMEM126B TMEM128 TMEM131 TMEM134 TMEM138 TMEM141 TMEM147 TMEM147-AS1 TMEM14A TMEM14C TMEM161A TMEM161B TMEM168 TMEM17
TMEM170A TMEM179B TMEM18 TMEM183A TMEM187 TMEM198B TMEM203 TMEM208 TMEM209 TMEM214 TMEM232 TMEM234 TMEM248 TMEM253 TMEM256 TMEM259 TMEM268 TMEM30A-DT TMEM33 TMEM38A TMEM41B TMEM43 TMEM50B TMEM52 TMEM59
TMEM62 TMEM63A TMEM67 TMEM69 TMEM79 TMEM94 TMF1 TMOD3 TMPO TMPOP2 TMPPE TMPRSS4 TMSB4X TMT1A TMT1B TMUB2 TMX1 TNFRSF10A TNFRSF10A-DT TNFRSF10B TNFRSF10D TNFRSF21 TNFSF9 TNKS TNKS2
TNKS2-DT TNPO1 TNRC18 TNRC6B TNRC6C TNS4 TOGARAM1 TOMM22 TOMM34 TOMM5 TOMM6 TOMM7 TOP2A TOP3B TOPBP1 TOPORS TOR1AIP2 TOR3A TOR4A TOX4 TP53 TP53INP1 TP53RK TPD52L2 TPI1
TPK1 TPM1 TPP2 TPRA1 TPRN TPX2 TRA2A TRA2B TRAF3IP2 TRAF3IP2-AS1 TRAF7 TRAFD1 TRAIP TRAPPC13 TRAPPC14 TRAPPC2L TRAPPC4 TRAPPC6B TRBV30 TRCR1 TRIB1 TRIM21 TRIM23 TRIM24 TRIM28
TRIM32 TRIM33 TRIM35 TRIM4 TRIM41 TRIM45 TRIM46 TRIM52 TRIM56 TRIM59 TRIM59-IFT80 TRIP11 TRMT10C TRMT1L TRMT44 TRMT6 TRMT61B TRUB2 TSACC TSC22D1 TSC22D2 TSEN2 TSFM TSG101 TSGA10
TSHZ1 TSLIG1 TSLIG2 TSLIG3B TSN TSNAX TSNAX-DISC1 TSNAX-DT TSNAXIP1 TSPAN1 TSPAN12 TSPAN17 TSPAN8 TSPYL1 TSPYL4 TSR1 TSSK6 TTC1 TTC14 TTC14-DT TTC17 TTC21A TTC23 TTC28-AS1 TTC33
TTC41P TTC5 TTC8 TTC9C TTI2 TTLL5 TTLL9 TUBA1C TUBA4A TUBB2B TUBB4B TUBD1 TUBE1 TUBG1 TUBG2 TUBGCP3 TUBGCP4 TUBGCP5 TWF1 TWNK TXLNG TXN2 TXNDC11 TXNDC16 TXNDC9
TXNL1 TXNL4A TXNL4B TXNRD1 TXNRD3 TYMS TYSND1 TYW1 TYW1B TYW5 TZMP1 U2AF2 UACA UAP1 UBA2 UBA3 UBA52 UBAC2 UBAC2-AS1 UBB UBC UBE2A UBE2B UBE2D2 UBE2G1
UBE2Q1 UBE2V1 UBE2W UBE2Z UBE3A UBE3B UBE3C UBL5 UBLCP1 UBN2 UBP1 UBQLN1 UBQLN1-AS1 UBR2 UBR4 UBR7 UBXN1 UBXN2B UFM1 UGDH UGDH-AS1 UGGT1 UGGT2 UGP2 UGT8
UHMK1 UIMC1 ULBP2 ULBP3 ULK3 ULK4 UNC13B UNC45A UNC79 UNK UPF1 UPF2 UPF3B UQCC1 UQCC6 UQCRFS1 UQCRFS1-DT UQCRH UQCRQ URI1 UROD USE1 USO1 USP16 USP22
USP28 USP3 USP3-AS1 USP36 USP39 USP42 USP45 USP48 USP53 USP54 USP8 USPL1 UTP11 UTP18 UTP23 UTP25 UXS1 VAC14 VAMP8 VARS2 VAV3 VBP1 VCL VCP VCPKMT
VDAC3 VDR VEGFA VGF VILL VIPR1 VMP1 VPS25 VPS26B VPS33A VPS41 VPS45 VPS4A VPS52 VPS8 VPS9D1 VSNL1 WAC WARS1 WARS2 WARS2-AS1 WASF1 WASF2 WASHC4 WBP11
WBP2 WDCP WDR1 WDR25 WDR33 WDR35 WDR35-DT WDR4 WDR44 WDR45 WDR48 WDR53 WDR55 WDR74 WDR75 WDR87 WDR90 WDSUB1 WEE2-AS1 WIPF2 WLS WRAP53 WRNIP1 WSB1 WSB2
WWP1 WWP2 WWTR1 WWTR1-AS1 XBP1 XKR9 XPA XPC XPO1 XPOT XRCC1 XRCC2 XRCC5 XRCC6 XRN1 XRRA1 YAE1 YARS2 YBX1 YEATS4 YIPF3 YIPF6 YJU2 YLPM1 YTHDC2
YWHAZ Y_RNA Z93241.1 Z93930.2 Z94721.1 Z95114.4 ZBED11 ZBED5 ZBED5-AS1 ZBED8L ZBTB11 ZBTB14 ZBTB3 ZBTB35 ZBTB37 ZBTB4 ZBTB45 ZBTB48 ZBTB5 ZBTB9 ZC2HC1C ZC3H12C ZC3H12D ZC3H13 ZC3H7A
ZC3HAV1 ZC3HC1 ZCRB1 ZCWPW1 ZDHHC12 ZDHHC4 ZDHHC7 ZEB2 ZFAND2A ZFAND2A-DT ZFAND2B ZFAND3 ZFAND6 ZFAS1 ZFAT ZFHX2 ZFHX3 ZFHX3-AS1 ZFP36 ZFP36L2 ZFPL1 ZFYVE16 ZFYVE19 ZFYVE26 ZGRF1
ZKSCAN1 ZKSCAN5 ZMIZ2 ZMYM1 ZMYM3 ZMYM4 ZMYM6 ZMYND8 ZNF107 ZNF114 ZNF12 ZNF133 ZNF14 ZNF143 ZNF143-AS1 ZNF148 ZNF160 ZNF165 ZNF169 ZNF174 ZNF18 ZNF184 ZNF189 ZNF19 ZNF2
ZNF212 ZNF213 ZNF213-AS1 ZNF215 ZNF217 ZNF219 ZNF248 ZNF252P ZNF267 ZNF273 ZNF276 ZNF28 ZNF280C ZNF280D ZNF281 ZNF286A ZNF311 ZNF317 ZNF318 ZNF321P ZNF337 ZNF337-AS1 ZNF391 ZNF394 ZNF398
ZNF41 ZNF410 ZNF414 ZNF425 ZNF426 ZNF426-DT ZNF430 ZNF431 ZNF436 ZNF436-AS1 ZNF438 ZNF440 ZNF451 ZNF468 ZNF487 ZNF490 ZNF514 ZNF525 ZNF526 ZNF552 ZNF554 ZNF557 ZNF563 ZNF580 ZNF581
ZNF584 ZNF585B ZNF587B ZNF589 ZNF596 ZNF598 ZNF599 ZNF611 ZNF616 ZNF622 ZNF627 ZNF638 ZNF646 ZNF665 ZNF668 ZNF669 ZNF670 ZNF670-ZNF695 ZNF672 ZNF680 ZNF684 ZNF688 ZNF689 ZNF692 ZNF692-DT
ZNF695 ZNF701 ZNF714 ZNF718 ZNF721 ZNF74 ZNF740 ZNF764 ZNF768 ZNF775 ZNF776 ZNF778 ZNF778-DT ZNF783 ZNF786 ZNF789 ZNF791 ZNF799 ZNF800 ZNF821 ZNF83 ZNF833P ZNF837 ZNF839 ZNF843
ZNF878 ZNF888 ZNF92 ZNFX1 ZNHIT6 ZPR1 ZRSR2 ZSCAN16-AS1 ZSCAN21 ZSCAN29 ZSCAN31 ZSCAN32 ZSCAN9 ZSWIM1 ZWILCH ZXDC ZZEF1 ZZZ3
